microRNA set: CUAGUAG
Species: Rattus norvegicus
Database: miEAA, miRBase Seed family mature

microRNAs (1):
rno-miR-325-5p
